Streptococcus pneumoniae G54: curated Gene Ontology annotations
Source: UniProt-GOA
Evidence codes: ISS sequence or structural similarity

glycerol metabolic process (biological process, GO:0006071)
- glpK (Glycerol kinase): involved in, ISS

glycerol kinase activity (molecular function, GO:0004370)
- glpK: enables, ISS
